Transcription factor: DRAP1 (DR1 associated protein 1)
Species: Homo sapiens
Database: ChEA3 tissue library, other lower GI
Content: genes co-expressed with the factor in samples of this tissue

Co-expressed genes (300):
UBXN1, RABAC1, DCTN3, BAD, C12orf57, WDR83OS, PIN1, HCFC1R1, AP2S1, ARL2, TRAPPC1, UQCRH, COPS9, NHP2, CUTA, NTMT1, TIMM13, CCDC124, TXN2, POLR2F, RPL18, BANF1, GET3, SNRPD2, YIF1A,
RNASEK, DPM2, DNAJC4, MRPS24, PSMB7, NDUFA11, ATP5PO, COX6C, NDUFA12, EIF3G, AC012314.1, AC012314.2, AC012314.3, AC012314.4, AC012314.5, AC012314.6, NDUFB2, LAMTOR1, HSD17B10, RTL8A, RPS15A, TOMM7, ATOX1, COX8A, NDUFB11,
ELOF1, NDUFAF3, NEDD8, RPL26L1, FIS1, MLST8, BTF3, ISOC2, NBDY, RNASEH2C, ANAPC11, NUBP2, ARF5, UXT, NDUFB7, NME3, LAMTOR4, RAB24, ERCC1, COMMD1, SUPT4H1, GPR137, NDUFS3, NDUFB8, NDUFA6,
UQCC2, LSM2, FAM32A, PSME1, RP11-196G11.1, SNRPB, SCAND1, CCS, PSMB6, PSMB5, MRPL51, FIBP, USE1, PARK7, RPP21, PFDN5, MRPL27, STOML2, MRPL34, POLR2G, S100A13, COMMD6, COPS6, JOSD2, TOMM6,
FLYWCH2, IFITM1, MRPS11, APRT, PEMT, NOSIP, POLR2L, TMEM9, NSMCE1, RPL29, RPS13, RHOG, PHPT1, MRPS21, SIVA1, SNHG32, SELENOH, RFXANK, ISG15, SPCS1, FAU, PRDX2, RPS23, NME2, RNF7,
NDUFB10, TMSB4XP4, SNRPD3, NDUFA13, SEC61B, DDX49, MRPS18B, HAX1, COX7A1, RPS21, IFI27L2, PRAF2, COXFA4, MICOS13, ATP6V1F, PNKD, MRPL24, DMAC1, RPS17, IDH3G, CLPP, TIMM8B, NDUFAF2, LSM7, NTHL1,
SGF29, RPL19, PAM16, RPS29, RPS12, S100A16, STX10, HIGD2A, MYG1, PQBP1, DDAH2, MRPL43, BABAM1, ELOB, BEX3, RNF181, UBL7, UQCC3, RPS5, CUEDC2, NUDT1, RPS15, SSR2, UQCR11, SNRPD1,
POLR2E, MANBAL, NDUFS7, DGUOK, SPAG7, RPL30, UBA52, MRPL53, EIF3K, SELENOW, SSR4, ZMAT5, DNAJC19, SNX17, NAA38, TMEM11, G6PC3, SNRPB2, TMEM256, RBX1, OTUB1, CSNK2B, CIAO2B, VPS28, TADA3,
WBP1, PPIH, RPL36, MRPL2, LSM10, NPM3, YIPF3, BCKDHA, MRPL40, COA4, ZNF593, AKT1S1, NDUFS6, PSMD9, KRTCAP2, ADRM1, CHID1, PRDX4, B3GAT3, NDUFA8, RNF25, TSSC4, POP5, PLOD3, CKLF,
IFITM2, THAP7, RNH1, LAMTOR2, RPS28, TMED1, MRPL55, PSMB1, STX8, GPS1, RBM42, URM1, PSMD8, ATP5MF, POP7, NAXE, DNAJC30, PLTP, REX1BD, ZNHIT1, TBCB, NME1, COX4I1, SCNM1, CAVIN3,
RPS14, NOB1, ESS2, FDX2, SF3B6, ATP5MC1, DPM3, DYNLL1, SLC25A6, SNRPC, MRPL11, MRPS12, RPL36AL, SF3A2, MRPL28, MTX1, TRMT112, DAD1, NDUFB9, CTC-487M23.8, DDA1, SELENOM, NDUFS5, MPV17, COX6A1,
ROMO1, RRAS, BACC1, RWDD1, NELFE, KDELR1, CCDC51, VAMP5, TOMM5, NUDT5, MRPL4, RPS9, NPRL2, COPE, MRPS16, SH3BGRL3, BLVRB, EXOSC7, RPL18A, IFITM3, TAF11, MAP1S, COMMD3-BMI1, RPL37, GABARAP
